Compounds and their targets, DrugCentral
Organism: Escherichia coli DEC1B

cefiderocol: Peptidoglycan D,D-transpeptidase MrdA (mrdA; inhibitor; mechanism of action; pIC50 5.66; enzyme)
